Organism: Mus musculus
Source: Rat Genome Database disease ontology annotations
Evidence codes: IAGP association of genotype and phenotype; ISO sequence orthology

Genes annotated directly (9):
- Apc (APC, WNT signaling pathway regulator): ISO from CTD PMID:27725143
- Fance: ISO from ClinVar PMID:25741868
- Hbb-b1 (hemoglobin, beta adult major chain): ISO from ClinVar
- Kit (Kit proto-oncogene receptor tyrosine kinase): IAGP from MouseDO
- Kmt2a (lysine (K)-specific methyltransferase 2A): ISO from ClinVar
- Parn (poly(A)-specific ribonuclease (deadenylation nuclease)): ISO from ClinVar PMID:17576681
- Rpl11 (ribosomal protein L11): ISO from ClinVar PMID:19061985
- Tango2 (transport and golgi organization 2): ISO from ClinVar PMID:25741868
- Uba1 (ubiquitin-like modifier activating enzyme 1): ISO from ClinVar PMID:25741868

Further genes annotated to more specific terms (17):
Amn, Cblif, Cubn, Dhfr, Klf1, Maob, Mmadhc, Mthfd1, Mtr, Mtrr, Per3, Rhag, Rps14, Slc19a1, Slc19a2, Tcn2, Tln1

Disease: macrocytic anemia
An anemia that is characterized by the production of abnormally large red blood cells and mean corpuscular volume (MCV) (more than 100 fL).
Identifier: DOID:2361
Synonyms: macrocytic anaemia; macrocytic anemias
Parent terms: is a anemia
Child terms with annotated genes: chromosome 5q deletion syndrome (2); overhydrated hereditary stomatocytosis (1); megaloblastic anemia (14)
